Organism: Danio rerio
Source: FishEnrichr library GO Biological Process GeneRIF Predicted zscore
Set type: genes predicted for the term from their co-expression with genes already linked to it

Genes (94):
gas6, vdac2, unc45b, hspb11, spry4, hspb7, mcamb, rbm24a, eng, net1, creb3l2, lrrc39, popdc2, cdh5, cdh2, nppa, cemip2, vgll4b, ybx1, wnt5b, vclb, ephb4b, krt8, dusp6, fgf3,
sulf1, tbx20, cav1, mical2a, efnb2b, fgfrl1a, nppb, tgfb3, boc, tnnt2a, dtnba, myo18aa, rnf207b, msrb3, gata6, tpm4a, myh10, bmp10, actc2, col18a1a, cavin1b, popdc1, trim63a, yap1, akt2,
nkx2-5, wls, cdon, notch1b, plod1a, inppl1a, socs3a, ism1, zeb1b, meis1b, naca, slit3, actn2b, igf2bp1, rock2a, ppp2r3a, foxc1b, hspg2, uqcrb, amotl2a, smyd1b, ldb3a, kcnh6a, mustn1b, alcama,
lamb1a, fbn3, macf1a, foxc1a, frem1b, smad1, tbx5a, il6st, gata5, myo18ab, fzd2, jam3b, mef2ca, rpl36, myo1cb, tgfb2, mmp15b, trpv4, itgb1a

Gene set: striated muscle tissue development (GO:0014706)
